# negative regulation of phospholipid metabolic process

Organism: Homo sapiens
Source: Harmonizome dataset GO Biological Process Annotations
Set type: biological process
Association: gene-biological process associations from curated gene annotations
Measurement: association by literature curation

Any process that stops, prevents or reduces the frequency, rate or extent of phospholipid metabolic process. (Gene Ontology, GO_1903726)

Genes (7):
- LPCAT1 (lysophosphatidylcholine acyltransferase 1)
- PIK3IP1 (phosphoinositide-3-kinase interacting protein 1)
- PDGFA (platelet derived growth factor subunit A)
- DAB2IP (DAB2 interacting protein)
- SLC27A1 (solute carrier family 27 member 1)
- APOC1 (apolipoprotein C1)
- PDGFB (platelet derived growth factor subunit B)

Link: http://amigo.geneontology.org/amigo/term/GO:1903726
